# mammary gland

Organism: Mus musculus
Source: TISSUES (Jensen lab), knowledge channel; confidence from 1 to 5
Aspect: BrendaTissueOBO

The specialized accessory gland of the skin of female mammals that secretes milk. In the human female, it is a compound tubuloalveolar gland composed of 15 to 25 lobes arranged radially about the nipple and separated by connective and adipose tissue, each lobe having its own excretory (lactiferous) duct opening on the nipple. The lobes are subdivided into lobules, with the alveolar ducts and alveoli being the secretory portion of the gland.

Genes annotated directly: confidence 4, UniProtKB-RC (349):
Lratd1, Tmem125, Lipg, Tmem259, Lpar6, Tcea1, Krt15, Mrpl35, H4c18, Stt3b, Osr2, Cers4, Fabp4, Aurka, Ext1, Cndp2, Pank3, Ccl5, Tulp4, Actl6a, Bhlhe40, Chp1, Sh3glb1, Exosc9, Gsn,
Pam16l, Usp11, Ube2q1, Btn1a1, Anp32e, Tpd52, Prkrip1, Egln1, Zfp593, Ndufc2, Bbx, Sod2, Ddx31, Tgif1, Muc15, Sfxn3, Sla, Dhrs3, Ids, Slpi, Rbm47, Rfx3, Dlx4, Nkd2, Mrps28,
Usp46, Polr2i, Ing1, Dram2, Otub1, Dhx15, Syce2, Scd1, Commd10, H4c11, Kansl1, Bcl9, Txndc12, Rin1, Bloc1s2, Pard6b, Sypl2, Mrps31, Ess2, Rps6ka5, H4c2, Pelo, Nelfe, Tirap, Mrap,
Ptgr2, Klf4, Pex5, Cd164, Arf2, Entpd4, Ifi211, Magohb, Naa38, Tpra1, Cd74, Gpcpd1, Nxph3, Ear2, Rnf214, Vps33b, B4galnt4, Pes1, Chrac1, Ap1b1, Ccl6, Rtel1, Tubg1, Zfand1, Arpc5,
Adissp, Pkn1, Gtse1, Metap1d, Ndufa5, Gfpt1, Ext2, Gpc4, Chmp6, Map4k3, Smim8, Raly, Chi3l1, Sin3b, Mrpl51, Appl1, Capn6, Prrc2a, Pex3, Hspa8, Bzw1, Sphk2, Calca, Otulin, Pmvk,
Nmd3, Mapk13, Lum, Taf6l, Aldoc, Srrd, Ccn5, Map2k3, Pacsin2, Fastkd2, Pdcd6ip, Ppp1r7, Gapdh, Atg14, Trappc2, Mrpl55, Smim11, Wdr83, Rps21, Ntaq1, Zfp24, Adam15, Pabir1, Ccl12, H4c8,
Trappc10, Boc, Psme2, Rtf2, Slc35a4, Isg15, Hnmt, Zdhhc12, Hdac3, Psme2b, Mims2, Cmc2, Pgap6, Nedd9, Eef2, Cc2d1a, Siva1, Chek1, Hdgf, Nup133, Prdx1, Pold4, Col4a2, Tmem18, Borcs7,
Adamts16, Kdg4, Pam16, Mfap3l, Faxc, Ccl11, Exosc3, Csn2, Garem1, Col17a1, Samm50, Ldlrap1, Ppox, Tmem123, Ubap2l, Gprasp3, Tifa, Dpagt1, H4c17, Nfix, Scp2, Aldh16a1, Acvr1, H4f16, Stim2,
Ubxn6, Cmtm8, Ubl5, Polr2k, Cox8b, Snrnp27, Aurkb, Prorp, Epyc, Anxa5, Slf1, Foxr2, Nherf2, Selenot, Fbxo8, H4c1, Ccr1, Ivns1abp, Spry1, Cers2, Vsig8, H4c12, Cmtm6, Ifi205, Phf20,
Tmem134, Hnrnpf, Hspbp1, Gnb4, Rps27rt, Bgn, Hscb, Mrps18c, Lcp1, Mink1, Tbrg1, Mrps21, Pik3c3, Fap, Lztfl1, Phpt1, Actr3, Dkkl1, Ms4a6d, Chst7, Saysd1, Eva1a, H4c4, Thap2, Fam76b,
Ndufaf1, Gcc2, Ccn4, Riok1, Cd3g, H4c14, Mrpl3, Zfand6, Mettl5, Pelp1, Polr3k, Selenom, Sfxn1, Serf1, Pm20d2, Emsy, Entpd4b, Letm1, Dok4, Sugt1, Hps4, Shcbp1, Itm2a, Ap1m1, Anapc13,
Spidr, Ripk4, Hnrnpll, Fbxw11, Acbd6, Dnmt3a, Esyt1, Pole3, Bcl2l15, Capn12, Ubl5c, Tmem68, Cbr3, Sppl2b, Ccdc90b, Sh3bp5, H4c9, Sarnp, Ufm1, Bid, Ruvbl1, Cit, Ap1m2, H4c3, Map4k1,
Tma16, Tln1, Araf, Sec22b, Agbl3, Polb, Nit1, Ptrh1, Rps27, Srxn1, Icos, Skp2, Dpm3, Lamtor5, Dixdc1, Phc3, 4833439L19Rik, Sdc1, H4c6, Sestd1, Rps29, Usp47, Lipf, Gpm6b, 3110040N11Rik,
Topors, Rap1gds1, Mrpl27, Dnpep, Ak3, Rpl29, Ndufaf4, Pnpla3, Tfap2c, Adamts1, Thrsp, Cfap68, Hnrnph2, Tfb1m, Klrg2, Sln, Mknk1, Tnfrsf11a, Cmtm3, Actb, Pus10, B4galt6, Sh3gl3, Zyg11b

Identifier: BTO:0000817
Parent terms: part of breast
